microRNA set: Lrrc40
Species: Mus musculus
Database: miEAA, miRTarBase mature

microRNAs (13):
- mmu-miR-1187
- mmu-miR-1192
- mmu-miR-1198-5p
- mmu-miR-297a-5p
- mmu-miR-297b-5p
- mmu-miR-297c-5p
- mmu-miR-3101-5p
- mmu-miR-466a-5p
- mmu-miR-466e-5p
- mmu-miR-466p-5p
- mmu-miR-495-3p
- mmu-miR-511-3p
- mmu-miR-675-3p
